Organism: Homo sapiens
Source: Harmonizome dataset GO Molecular Function Annotations 2023
Set type: molecular function
Association: gene-molecular function associations from curated gene annotations
Measurement: association by literature curation

Genes (19):
- ADPRH (ADP-ribosylarginine hydrolase)
- ADPRS (ADP-ribosylserine hydrolase)
- BST1 (bone marrow stromal cell antigen 1)
- CD38 (CD38 molecule)
- DNPH1 (2'-deoxynucleoside 5'-phosphate N-hydrolase 1)
- MACROD1 (mono-ADP ribosylhydrolase 1)
- MACROD2 (mono-ADP ribosylhydrolase 2)
- MBD4 (methyl-CpG binding domain 4, DNA glycosylase)
- MPG (N-methylpurine DNA glycosylase)
- MUTYH (mutY DNA glycosylase)
- NEIL1 (nei like DNA glycosylase 1)
- NEIL2 (nei like DNA glycosylase 2)
- NEIL3 (nei like DNA glycosylase 3)
- NTHL1 (nth like DNA glycosylase 1)
- OARD1 (O-acyl-ADP-ribose deacylase 1)
- RPS3 (ribosomal protein S3)
- SARM1 (sterile alpha and TIR motif containing 1)
- SMUG1 (single-strand-selective monofunctional uracil-DNA glycosylase 1)
- TDG (thymine DNA glycosylase)

Gene list: hydrolase activity, hydrolyzing N-glycosyl compounds
Catalysis of the hydrolysis of any N-glycosyl bond. (Gene Ontology, GO_0016799)
Link: http://amigo.geneontology.org/amigo/term/GO:0016799
